DrugBank Drug Targets
Organism: Homo sapiens
Source: Harmonizome
Sets of proteins targeted by drugs by manual literature curation

[4-({4-[(5-cyclopropyl-1H-pyrazol-3-yl)amino]-6-(methylamino)pyrimidin-2-yl}amino)phenyl]acetonitrile: CAMK2B
4,6-DIDEOXY-4-{[4-[(4-O-HEXOPYRANOSYLHEXOPYRANOSYL)OXY]-5,6-DIHYDROXY-3-(HYDROXYMETHYL)CYCLOHEX-2-EN-1-YL]AMINO}HEXOPYRANOSYL-(1->4)HEXOPYRANOSYL-(1->4)HEXOPYRANOSE: AMY2A
Cp403700, (S)-1-{2-[(5-Chloro-1h-Indole-2-Carbonyl)-Amino]-3-Phenyl-Propionyl}-Azetidine-3-Carboxylate: PYGL
3-(3-aminophenyl)-N-(3-chlorophenyl)pyrazolo[1,5-a]pyrimidin-5-amine: HASPIN
5-bromo-N-(3-chloro-2-(4-(prop-2-ynyl)piperazin-1-yl)phenyl)furan-2-carboxamide: MAPK10
[2'-HYDROXY-3'-(1H-PYRROLO[3,2-C]PYRIDIN-2-YL)-BIPHENYL-3-YLMETHYL]-UREA: F3, F7
N-({(2S)-1-[(3R)-3-AMINO-4-(2-FLUOROPHENYL)BUTANOYL]PYRROLIDIN-2-YL}METHYL)BENZAMIDE: DPP4
  A N-acylpyrrolidine that has formula C22H26FN3O2. (Chemical Entities of Biological Interest Ontology, CHEBI_42621)
BUT-3-ENYL-[5-(4-CHLORO-PHENYL)-3,6-DIHYDRO-[1,3,4]THIADIAZIN-2-YLIDENE]-AMINE: MMP8
Adenosine-5'-Phosphosulfate: PAPSS1
1-[4-(PYRIDIN-4-YLOXY)PHENYL]-3-[3-(TRIFLUOROMETHYL)PHENYL]UREA: ABL1
6-[BIS(2,2,2-TRIFLUOROETHYL)AMINO]-4-(TRIFLUOROMETHYL)QUINOLIN-2(1H)-ONE: AR
(3AS,4R,9BR)-4-(4-HYDROXYPHENYL)-1,2,3,3A,4,9B-HEXAHYDROCYCLOPENTA[C]CHROMEN-8-OL: ESR1, ESR2
4-[5-Pyridin-4-Yl-1h-[1,2,4]Triazol-3-Yl]-Pyridine-2-Carbonitrile: XDH
N-(tert-butyl)-4-[5-(pyridin-2-ylamino)quinolin-3-yl]benzenesulfonamide: MAPK10
Geranyl Diphosphate: FDPS, GGPS1
  The diphosphate of the polyprenol compound geraniol. (Chemical Entities of Biological Interest Ontology, CHEBI_17211)
6-CHLORO-1-(2-{[(5-CHLORO-1-BENZOTHIEN-3-YL)METHYL]AMINO}ETHYL)-3-[(2-PYRIDIN-2-YLETHYL)AMINO]-1,4-DIHYDROPYRAZIN-2-OL: F2
  An aminoalkylpyridine that has formula C22H31Cl2N5OS. (Chemical Entities of Biological Interest Ontology, CHEBI_47289)
PTI-901: SIGMAR1
N-{[2-({[1-(4-CARBOXYBUTANOYL)AMINO]-2-PHENYLETHYL}-HYDROXYPHOSPHINYL)OXY]ACETYL}-2-PHENYLETHYLAMINE: IGHG1
Cyclohexyl-{4-[5-(3,4-Dichlorophenyl)-2-Piperidin-4-Yl-3-Propyl-3h-Imidazol-4-Yl]-Pyrimidin-2-Yl}Amine: MAPK10
ETHYL 4-[(4-CHLOROPYRIDIN-2-YL)AMINO]PIPERIDINE-1-CARBOXYLATE: NOS2
S-(D-Carboxybutyl)-L-Homocysteine: BHMT
(2R)-4-(2-BENZOYL-1,2-DIAZEPAN-1-YL)-4-OXO-1-(2,4,5-TRIFLUOROPHENYL)BUTAN-2-AMINE: DPP4
[2(Formyl-Hydroxy-Amino)-Ethyl]-Phosphonic Acid: TPI1
N-Hydroxy-1-(4-Methoxyphenyl)Sulfonyl-4-Benzyloxycarbonyl-Piperazine-2-Carboxamide: MMP3
  A piperazinecarboxylate ester that has formula C20H23N3O7S. (Chemical Entities of Biological Interest Ontology, CHEBI_45648)
3-(1H-INDOL-3-YL)-4-{1-[2-(1-METHYLPYRROLIDIN-2-YL)ETHYL]-1H-INDOL-3-YL}-1H-PYRROLE-2,5-DIONE: PRKACA
  A maleimide that has formula C27H26N4O2. (Chemical Entities of Biological Interest Ontology, CHEBI_41097)
4-METHYL-5-{(2E)-2-[(4-MORPHOLIN-4-YLPHENYL)IMINO]-2,5-DIHYDROPYRIMIDIN-4-YL}-1,3-THIAZOL-2-AMINE: CCNA2
  A pyrimidine that has formula C18H20N6OS. (Chemical Entities of Biological Interest Ontology, CHEBI_44090)
1-[5-methyl-2-(trifluoromethyl)furan-3-yl]-3-[(2Z)-5-(2-{[6-(1H-1,2,4-triazol-3-ylamino)pyrimidin-4-yl]amino}ethyl)-1,3-thiazol-2(3H)-ylidene]urea: PLK1
9-Butyl-8-(4-Methoxybenzyl)-9h-Purin-6-Amine: HSP90AA1
5-[(phenylsulfonyl)amino]-1,3,4-thiadiazole-2-sulfonamide: CA2
beta-L-fucose: ACHE
  A L-fucopyranose with a beta-configuration at the anomeric position. (Chemical Entities of Biological Interest Ontology, CHEBI_42589)
